sterol binding
Xenopus laevis, Gene Ontology annotations

Binding to a sterol, a steroid containing a hydroxy group in the 3 position, closely related to cholestan-3-ol.

Identifier: GO:0032934
Parent terms: is a steroid binding
Child terms with annotated genes: oxysterol binding (6); cholesterol binding (7)
Aspect: molecular function
Evidence codes: IEA electronic annotation; ISS sequence or structural similarity

Genes annotated directly (1):
- scap.S (SREBF chaperone S homeolog): enables, IEA; ISS

Genes annotated directly: enables, IEA (6):
- osbp.L (oxysterol binding protein L homeolog)
- osbp2.L (oxysterol binding protein 2 L homeolog)
- scap.L (SREBF chaperone L homeolog)
- npc2.L (Niemann-Pick disease, type C2 L homeolog)
- npc2.S (Niemann-Pick disease, type C2 S homeolog)
- osbp.S (oxysterol binding protein S homeolog)

Further genes annotated to more specific terms (13):
- gpr141.L (G protein-coupled receptor 141 L homeolog)
- smo.S (smoothened, frizzled class receptor S homeolog)
- stard3.L (StAR related lipid transfer domain containing 3 L homeolog)
- star.L (steroidogenic acute regulatory protein L homeolog)
- ubac2.S (UBA domain containing 2 S homeolog)
- smo.L (smoothened, frizzled class receptor L homeolog)
- gpr17.L (G protein-coupled receptor 17 L homeolog)
- star.S (steroidogenic acute regulatory protein S homeolog)
- stard4.L (StAR related lipid transfer domain containing 4 L homeolog)
- XB5721641.L (provisional ortholog of lysophosphatidic acid receptor 6 L homeolog)
- insig2.L (insulin induced gene 2 L homeolog)
- insig1.L (insulin induced gene 1 L homeolog)
- stard3.S (StAR related lipid transfer domain containing 3 S homeolog)
